Organism: Homo sapiens
Source: Enrichr library DisGeNET
Set type: genes associated with a disease
Resource: https://www.disgenet.org

Genes (165):
SLC12A6, VPS11, ANTXR2, POMK, MARCKSL1, IDS, LPIN2, PLOD2, IRF5, DNM2, NT5C2, CSRP3, EP300, EMD, CHRNA1, COL7A1, TPM3, KCNJ6, AP4S1, MED12, VPS53, SIL1, DMD, KLHL40, TTN,
CRYAB, TOR1A, B3GALT6, VPS33A, SDHD, SUN2, BIN1, SLC25A46, ZMPSTE24, SLC1A2, LMNA, GSC, MAGEL2, AP4B1, PEX7, PRG4, KLC2, SLC39A14, TRPC3, GUSB, CCN2, UBA1, FAM111B, ORAI1, TRPV3,
HLA-DRB1, IARS2, AP4E1, MMP1, RAB18, COL11A2, COL2A1, SMARCAD1, FLVCR2, POLD1, MYH3, CHRNG, CACNA1A, DARS2, POMT2, GAD1, AMBP, DPAGT1, COL6A1, LUM, TBC1D20, PYGM, FBN1, SDHAF1, SGCA,
ALG1, UCHL1, GDAP1, LTBP4, FKTN, COL6A2, GDF5, KIDINS220, LIAS, FKBP10, CAPN3, RBM28, ARX, RYR1, MFN2, SLC9A6, PLEC, SGCG, LAMA2, SLC16A2, POMT1, COL1A2, LEMD3, ERCC2, HIKESHI,
PIGA, NKX3-2, SDHA, RAB3GAP2, CAV1, COQ7, SLC29A3, LARGE1, IDUA, EXOSC3, HSD17B4, GNS, ALG9, TIMP1, TRPV4, SON, MUC2, CASQ1, DCN, TIMP4, PIEZO2, BANF1, DST, ADAMTSL2, PMM2,
STAC3, B4GALT7, MLXIPL, MTM1, PRSS21, BGN, BRAT1, NEFL, PLP1, TAPT1, CHRND, CCR6, TPM2, MPDU1, CHST3, MYMK, KRT1, TNFAIP6, SLC2A10, SELENON, HSPD1, ACADS, ELN, CD2AP, SNAP25,
GNPAT, COL6A3, POR, FHL1, SLC25A19, PPT1, NACC1, CREBBP, GLDN, CAVIN1, SAMHD1, COL12A1, FUCA1, GBA1, OTUD6B

Gene set: Contracture
